GDP-Man:Man(1)GlcNAc(2)-PP-Dol alpha-1,3-mannosyltransferase activity
Bos taurus, Gene Ontology annotations

Catalysis of the reaction: a beta-D-Man-(1->4)-beta-D-GlcNAc-(1->4)-alpha-D-GlcNAc-diphospho-di-trans,poly-cis-dolichol + GDP-alpha-D-mannose = an alpha-D-Man-(1->3)-beta-D-Man-(1->4)-beta-D-GlcNAc-(1->4)-alpha-D-GlcNAc-diphospho-di-trans,poly-cis-dolichol + GDP + H+.

Identifier: GO:0004378
Synonyms: GDP-D-mannose:D-Man-beta-(1->4)-D-GlcNAc-beta-(1->4)-D-GlcNAc-diphosphodolichol 3-alpha-mannosyltransferase activity
Parent terms: is a alpha-1,3-mannosyltransferase activity; is a GlcNAc(2)-PP-Dol mannosyltransferase activity
Aspect: molecular function
Evidence codes: IEA electronic annotation

Genes annotated directly (1):
- ALG2 (ALG2 alpha-1,3/1,6-mannosyltransferase): enables, IEA
